Gene list: spindle microtubule
Species: Homo sapiens
Database: Harmonizome dataset GO Cellular Component Annotations 2025
Description: Any microtubule that is part of a mitotic or meiotic spindle; anchored at one spindle pole. (Gene Ontology, GO_0005876)
Link: http://amigo.geneontology.org/amigo/term/GO:0005876
Set type: cellular component
Association: gene-cellular component associations from curated gene annotations
Measurement: association by literature curation

Genes (72):
CHMP2B RMDN2 CEP295 NUMA1 HAUS8 HAUS7 KIF3A BBLN EML3 CHMP2A MAP9 TUBG1 CLASP2 HAUS1 KNTC1 PAFAH1B1 HAUS2 AURKB MAP1S KIF18B SKA1 MAPRE1 AURKC CCDC57 MTCL1
ARL3 KIF18A PSRC1 RMDN3 CLTC HAUS5 TTL PARP4 CDK1 BIRC5 FAM110A CLASP1 RMDN1 KIF4A CHMP6 CHMP7 RNF103-CHMP3 PLK1 HAUS6 CALM1 CALM2 PRC1 CALM3 CHMP1B RAB11A
CENPE HNRNPU CAPN6 SKA2 BOD1 CHMP5 KIFAP3 KIF11 HAUS3 CHMP1A SKA3 CHMP4B ZWILCH CSNK1D FAM161A CHMP4C ZW10 KIF2A AURKA KIF3B POLG2 HAUS4
